# response to nicotine

Organism: Homo sapiens
Source: miEAA, miRPathDB GO Biological process mature

microRNAs (12):
- hsa-miR-6074
- hsa-miR-126-3p
- hsa-miR-196b-5p
- hsa-miR-34b-5p
- hsa-miR-153-3p
- hsa-miR-33a-5p
- hsa-miR-33b-5p
- hsa-miR-143-3p
- hsa-miR-196a-5p
- hsa-miR-9-5p
- hsa-miR-9-3p
- hsa-miR-451a
